Organism: Homo sapiens
Source: Rat Genome Database disease ontology annotations
Evidence codes: EXP inferred from experiment; IAGP association of genotype and phenotype; ISS sequence or structural similarity

Genes annotated directly (1):
- AIPL1 (AIP like 1 HSP90 co-chaperone): EXP from CTD; IAGP from ClinVar; IAGP from OMIM; 20 more

Disease: Leber congenital amaurosis 4
A Leber congenital amaurosis that is characterized by a relatively severe phenotype, with maculopathy and marked bone-spicule pigmentary retinopathy in most and keratoconus and cataract in a large subset and that has material basis in mutation in the AIPL1 gene on chromosome 17p13.
Identifier: DOID:0110332
Synonyms: amaurosis congenita of Leber, 4; LCA4; Leber congenital amaurosis, type 4
Parent terms: is a autosomal recessive disease; is a Leber congenital amaurosis
